CAV2 (Homo sapiens): relations recorded in curated interaction databases

CAV2 interacts with ACKR2 (BioGRID) [PMID 33961781]; ACSL5 (IntAct/BioGRID) [PMID 31980649]; AGPAT2 (BioGRID) [PMID 33961781]; AGPAT3 (BioGRID) [PMID 33961781]; AHSG (IntAct/BioGRID) [PMID 31980649]; AKAP12 (IntAct/BioGRID) [PMID 31980649]; ANLN (BioGRID) [PMID 31586073]; ANXA2 (IntAct) [PMID 22301157]; ATF2 (BIND) [PMID 15546613]; ATG16L1 (BioGRID) [PMID 37689310]; ATP5F1A (IntAct/BioGRID) [PMID 31980649]; ATP5F1B (IntAct/BioGRID) [PMID 31980649]; ATP5F1D (IntAct/BioGRID) [PMID 31980649]; ATP5F1E (IntAct/BioGRID) [PMID 31980649]; ATP5F1EP2 (IntAct/BioGRID) [PMID 31980649]; ATP5IF1 (IntAct/BioGRID) [PMID 31980649]; ATP5ME (IntAct/BioGRID) [PMID 31980649]; ATP5MF (IntAct/BioGRID) [PMID 31980649]; ATP5MG (IntAct/BioGRID) [PMID 31980649]; ATP5MK (IntAct/BioGRID) [PMID 31980649]; ATP5PB (IntAct/BioGRID) [PMID 31980649]; ATP5PD (IntAct/BioGRID) [PMID 31980649]; ATP5PF (IntAct/BioGRID) [PMID 31980649]; ATP5PO (IntAct/BioGRID) [PMID 31980649]; C5AR1 (BioGRID) [PMID 33961781].
CAV2 interacts with CAV1 (IntAct/DIP/BioGRID/HPRD) [PMID 9361015, 10212252, 12414992, 18081315, 24013648, 31980649 and 1 more]; CAVIN1 (DIP) [PMID 24013648]; CAVIN2 (DIP) [PMID 24013648]; CAVIN3 (DIP) [PMID 24013648]; CSNK2A1 (BioGRID) [PMID 12743374]; CYB5B (IntAct/BioGRID) [PMID 31980649]; DHCR24 (IntAct/BioGRID) [PMID 31980649, 33961781]; DIABLO (IntAct/BioGRID) [PMID 31980649]; DNAJA1 (IntAct/BioGRID) [PMID 21900206]; DRD1 (HPRD) [PMID 15569306]; E2F1 (BIND) [PMID 11799067]; E2F4 (BIND) [PMID 11799067, 15525513, 15782160]; EDNRA (BioGRID) [PMID 33961781]; EGFR (IntAct/BioGRID/HPRD) [PMID 15273741, 16799092, 24658140, 25402006, 31980649]; FBXO2 (IntAct/BioGRID) [PMID 31980649]; FLI1 (BIND) [PMID 15735734]; FLNA (IntAct/BioGRID) [PMID 31980649]; FLOT2 (HPRD) [PMID 10212252]; GCM1 (BIND) [PMID 15864327]; GOLGB1 (IntAct/HPRD) [PMID 16169070]; GOLT1A (BioGRID) [PMID 33961781]; GPR141 (BioGRID) [PMID 33961781]; HACD3 (IntAct/BioGRID) [PMID 31980649]; HM13 (IntAct/BioGRID) [PMID 31980649]; HNRNPH1 (BioGRID) [PMID 26760575].
CAV2 interacts with HRAS (BioGRID) [PMID 30639242]; HSPB1 (IntAct/BioGRID) [PMID 31980649]; HSPH1 (IntAct/BioGRID) [PMID 31980649]; IVNS1ABP (IntAct/BioGRID) [PMID 31980649]; JUN (BIND) [PMID 15546613]; KCNMA1 (BioGRID) [PMID 15703204]; KMT2A (BIND) [PMID 15960974]; MALL (BioGRID/HPRD) [PMID 11294831]; MFSD8 (BioGRID) [PMID 33961781]; MGST1 (IntAct/BioGRID) [PMID 31980649]; MOB1B (BioGRID) [PMID 33961781]; MTMR14 (IntAct/BioGRID) [PMID 31980649]; NCK1 (BioGRID/HPRD) [PMID 12091389, 15504032]; NKAIN4 (BioGRID) [PMID 33961781]; NUPR1 (BioGRID) [PMID 32780723]; P2RY2 (BioGRID) [PMID 33961781]; PDE2A (BioGRID) [PMID 33087821]; PDE3A (BioGRID) [PMID 33961781]; PHB1 (IntAct/BioGRID) [PMID 31980649]; PHB2 (IntAct/BioGRID) [PMID 31980649]; PLD2 (BioGRID) [PMID 10675563]; PLPBP (IntAct/BioGRID) [PMID 31980649]; POLR2A (BIND) [PMID 15899964]; POR (IntAct/BioGRID) [PMID 31980649]; PPM1A (IntAct/BioGRID) [PMID 31980649].
CAV2 interacts with PRPS1 (IntAct/BioGRID) [PMID 31980649]; PRPS2 (IntAct/BioGRID) [PMID 31980649]; PRPSAP1 (IntAct/BioGRID) [PMID 31980649]; PRPSAP2 (IntAct/BioGRID) [PMID 31980649]; PSMB6 (IntAct/BioGRID) [PMID 31980649]; PTGS1 (BioGRID) [PMID 15230350]; RAB1B (IntAct/BioGRID) [PMID 31980649]; RAB35 (IntAct/BioGRID) [PMID 31980649]; RAP1A (IntAct/BioGRID) [PMID 31980649]; RAP1B (IntAct/BioGRID) [PMID 31980649]; RASA1 (BioGRID/HPRD) [PMID 12091389, 15504032]; RBL2 (BIND) [PMID 15525513]; REEP1 (BioGRID) [PMID 33961781]; REEP4 (BioGRID) [PMID 33961781]; RER1 (BioGRID) [PMID 33961781]; RHOB (BioGRID) [PMID 31871319]; RHOG (BioGRID) [PMID 31871319]; RPN1 (IntAct/BioGRID) [PMID 31980649]; RPN2 (IntAct/BioGRID) [PMID 31980649]; S1PR4 (BioGRID) [PMID 33961781]; SCO1 (IntAct/BioGRID) [PMID 31980649]; SDCBP (IntAct/BioGRID) [PMID 32296183]; SDHA (IntAct/BioGRID) [PMID 31980649]; SFXN1 (IntAct/BioGRID) [PMID 31980649]; SIM2 (BIND) [PMID 11782478].
CAV2 interacts with SLC3A2 (IntAct/BioGRID) [PMID 31980649]; SLC7A5 (IntAct/BioGRID) [PMID 31980649]; SPPL2B (BioGRID) [PMID 33961781]; SRC (BioGRID/HPRD) [PMID 12091389, 15504032]; STBD1 (BioGRID) [PMID 33961781]; STK38 (IntAct/BioGRID) [PMID 31980649]; STT3A (IntAct/BioGRID) [PMID 31980649]; SURF4 (IntAct/BioGRID) [PMID 31980649]; SUZ12 (BIND) [PMID 15225548]; TACR1 (BioGRID) [PMID 33961781]; TAF1 (BIND) [PMID 15899964]; TAS2R31 (BioGRID) [PMID 33961781]; TGOLN2 (BioGRID) [PMID 35696571]; TMEM147 (BioGRID) [PMID 33961781]; TMEM184A (BioGRID) [PMID 33961781]; TMEM33 (IntAct/BioGRID) [PMID 31980649]; TMEM43 (BioGRID) [PMID 33961781]; TMEM72 (BioGRID) [PMID 33961781]; TRIM37 (BioGRID) [PMID 33194618]; VAPA (IntAct/BioGRID) [PMID 31980649]; VARS1 (IntAct/BioGRID) [PMID 31980649]; VCP (IntAct/BioGRID) [PMID 31980649]; VDAC1 (IntAct/BioGRID) [PMID 31980649]; VDAC2 (IntAct/BioGRID) [PMID 31980649]; VIPR2 (BioGRID) [PMID 33961781].
CAV2 interacts with VKORC1 (BioGRID) [PMID 33961781]; YIPF3 (BioGRID) [PMID 33961781].